# Presynaptic membrane

Organism: Homo sapiens
Source: Enrichr library Jensen COMPARTMENTS
Set type: proteins located in a subcellular compartment
Resource: http://compartments.jensenlab.org/

Genes (59):
PI4K2A, LRRC4B, SYT7, FMR1, CADPS2, NECTIN1, APBB1, ADGRL1, PDE2A, KCTD12, UNC13A, GPER1, SYT1, NLGN2, LRFN3, IL31RA, GAD2, GRM8, NRXN1, GRM2, SNPH, ERC1, CNTNAP4, KCNH1, ADORA1,
UNC13C, KCNC3, GRIK4, GABBR1, PCDH8, SNCAIP, GRM7, CAMK2A, KCTD16, ERC2, RIMS2, SNAP25, GRIK5, DENND1A, CASK, NPTN, PICK1, FOSL1, PICALM, GRIK2, ZNRF2, KCNA2, KCTD8, GRM4, RIMS1,
SYT11, STX3, KCNA1, FBXO45, GRIN2A, ZDHHC17, KCNC2, SYP, GRM3
